Gene set: Cellular senescence
Species: Danio rerio
Database: FishEnrichr library KEGG 2019
Set type: genes taking part in a curated pathway

Genes (184):
kras, rad50, si:dkeyp-50d11.2, tsc1a, akt1, slc25a6, zgc:114130, gadd45ba, mapk14a, map2k6, lin54, mrasb, tgfbr2b, map2k2a, lin37, raf1a, cdk21, si:ch211-202f3.3, ets1, chek2, capn1b, rad9a, zgc:171775, calm2b, ccnb1l,
zgc:55558, nfkb1, e2f5, fbxw11b, ccnb2, akt2, pik3r2, tgfb2, cdk2, calm3b, zfp36l1b, akt2l, gadd45bb, mcu, cdk1, mre11a, calm2a, itpr3, ppp3r1b, mycb, cdk4, mapk13, map2k1, sqstm1, tsc1b,
hrasb, hus1, capn2a, zfp36l1a, calm1a, ppp1caa, ptena, nfatc4, pik3r1, ccne2, sirt1, tgfb3, capn1a, hipk3a, hrasa, tsc2, rheb, ccnb3, e2f4, tp53, tgfbr2l, itpr2, ppp3ca, ppp1cab, hipk1b,
atr, calml4a, e2f3, rbl1, lin9, rad9b, ccna1, tgfb1b, rbbp7, nfatc2a, serpine1, gata4, cacna1da, traf3ip2a, mapk11, zgc:56235, pik3ca, itpr1b, foxm1, nfatc1, nfatc3b, ptenb, ppp3r1a, calm3a, mapk1,
mapk14b, capn2b, nfatc3a, tgfbr1a, slc25a5, mapk12a, rassf5, rras, vdac2, ppp3ccb, foxo1b, rbbp4, mhc1uea, mapk3, pik3cd, smad2, cdk6, si:dkey-251i10.1, map2k2b, chek1, mdm2, zfp36l2, rhebl1, capn1, e2f2,
ccnd1, foxo3b, slc25a4, cdkn1a, pik3cb, ppp1cb, hipk1a, rbl2, ccnb1, hipk3b, ppp1cbl, lin52, rras2, gadd45ab, mrasa, ccna2, trpv4, akt3a, foxo1a, smad3a, mapk12b, itpr1a, raf1b, rb1, il6,
rad1, e2f1, fbxw11a, foxo3a, eif4ebp1, nras, ccne1, rela, vdac3, ppp3cca, tgfb1a, nbn, mtor, gadd45ga, atm, mybl2b, ccnd2a, gadd45aa, mhc1uxa2, trpm7, ppp3cb, akt3b, tgfbr1b, mapkapk2a, cxcl8b.3,
pik3r3b, hipk2, calm1b, igfbp3, vdac1, ppp1cc, capn2l, ppid, cxcl8a
